Disease: intellectual developmental disorder with abnormal behavior, microcephaly, and short stature
Species: Drosophila melanogaster
Database: Alliance of Genome Resources disease annotations
Description: An autosomal recessive intellectual developmental disorder that is characterized by abnormal behavior, microcephaly, and short stature and that has material basis in homozygous mutation in the PUS7 gene on chromosome 7q22.
Identifier: DOID:0081265
Synonyms: IDDABS; IDDBAS
Parent terms: is a autosomal recessive intellectual developmental disorder; is a microcephaly; is a Dwarfism
Evidence codes: IEA electronic annotation

Associated genes (1):
- Pus7 (Pseudouridine synthase 7): implicated, CEC (P{UAS-Pus7.B}unspecified) PMID:30526862; CEA (P{UAS-Pus7.B}unspecified) PMID:30526862; CEC (Pus7<fs>) PMID:30526862; 1 more | implicated via orthology, IEA based on PUS7 (Hsa)
